Organism: Homo sapiens
Source: Probes & Drugs

Targets (7):
- GMNN (geminin DNA replication inhibitor): biochemical pActivity 4.9
- THRB (thyroid hormone receptor beta): biochemical pActivity 5.8
- ALDH1A1 (aldehyde dehydrogenase 1 family member A1): biochemical pActivity 4.95
- PMP22 (peripheral myelin protein 22): biochemical pActivity 4.62
- BLM (BLM RecQ like helicase): biochemical pActivity 5.25
- LMNA (lamin A/C): biochemical pActivity 5.32
- PTPN11 (protein tyrosine phosphatase non-receptor type 11): biochemical pActivity 4.4

Compound: WIN 62,577
